Disease: alpha thalassemia-X-linked intellectual disability syndrome
Species: Drosophila melanogaster
Database: Alliance of Genome Resources disease annotations
Description: A syndrome characterized by a variable phenotype including distinctive craniofacial features, genital anomalies, hypotonia, and mild-to-profound developmental delay or intellectual disability, and alpha thalassemia that has material basis in mutation in the ATRX gene on Xq21.
Identifier: DOID:0110030
Synonyms: alpha-thalassemia/intellectual disability syndrome; alpha-thalassemia-mental retardation syndrome, nondeletion type; alpha-thalassemia mental retardation syndrome, non deletion type, X-linked; alpha-thalassemia-mental retardation syndrome, nondeletion type, X-linked; alpha-thalassemia-mental retardation, X-linked; Alpha-thalassemia X-linked mental retardation syndrome
Parent terms: is a X-linked dominant disease; is a alpha thalassemia; is a syndrome; is a X-Linked Intellectual Developmental Disorders
Evidence codes: IEA electronic annotation

Associated genes (1):
- XNP (XNP): implicated via orthology, IEA based on ATRX (Hsa), Atrx (Mmu), atrx (Dre)
